Organism: Danio rerio
Source: ZFIN single-gene phenotypes, by affected structure or process
Aspect: biological process

Genes whose perturbation gives this phenotype (3):
- vcp (valosin containing protein): (decreased occurrence) WT + MO4-vcp ZDB-PUB-180717-4
- gabra1 (gamma-aminobutyric acid type A receptor subunit alpha1): (increased occurrence) gabra1<udm103/udm103> ZDB-PUB-181017-15
- washc4 (WASH complex subunit 4): (decreased occurrence) WT + MO1-washc4 ZDB-PUB-180717-4

Phenotype: involuntary skeletal muscle contraction
A process in which force is generated within involuntary skeletal muscle tissue, resulting in a change in muscle geometry. Force generation involves a chemo-mechanical energy conversion step that is carried out by the actin/myosin complex activity, which generates force through ATP hydrolysis. Involuntary skeletal muscle is skeletal muscle that is not under conscious control.
Identifier: GO:0003011
Parent terms: is a skeletal muscle contraction
